Organism: Gallus gallus
Source: Gene Ontology annotations
Aspect: biological process
Evidence codes: IEA electronic annotation; ISS sequence or structural similarity

Genes annotated directly (2):
- GATA3 (GATA binding protein 3): involved in, ISS; IEA
- LHX1 (LIM homeobox 1): involved in, IEA; ISS

Further genes annotated to more specific terms (3):
- BMP4 (bone morphogenetic protein 4)
- OSR1 (odd-skipped related transciption factor 1)
- SIM1 (SIM bHLH transcription factor 1)

GO term: nephric duct morphogenesis
The process in which the anatomical structures of the nephric duct are generated and organized. A nephric duct is a tube that drains a primitive kidney.
Identifier: GO:0072178
Parent terms: is a epithelial tube morphogenesis; part of nephric duct development
Child terms with annotated genes: nephric duct elongation (1); nephric duct formation (4); mesonephric duct morphogenesis (1)
